GO term: MutLbeta complex
Species: Homo sapiens
Database: Gene Ontology annotations
Description: A heterodimer involved in the recognition of base-base and small insertion/deletion mismatches. In human the complex consists of two subunits, MLH1 and PMS1.
Identifier: GO:0032390
Synonyms: MLH1/PMS1 complex
Parent terms: is a mismatch repair complex; is a nuclear protein-containing complex
Aspect: cellular component
Evidence codes: IEA electronic annotation; IPI physical interaction

Genes annotated directly (3):
- MLH1 (mutL homolog 1): part of, IPI PMID:11292842
- PMS1 (PMS1 homolog 1, mismatch repair system component): part of, IPI PMID:11292842; IEA
- PMS2P2 (PMS1 homolog 2, mismatch repair system component pseudogene 2): part of, IEA
